Disease: primary ovarian insufficiency 15
Species: Saccharomyces cerevisiae S288C
Database: Alliance of Genome Resources disease annotations
Description: A primary ovarian insufficiency that is characterized by onset of oligomenorrhea in the third decade of life, with small ovaries, reduced number of follicles, and elevated gonadotropic hormones and that has material basis in homozygous mutation in the FANCM gene on chromosome 14q21.
Identifier: DOID:0080872
Synonyms: POF15; premature ovarian failure 15
Parent terms: is a autosomal recessive disease; is a primary ovarian insufficiency
Evidence codes: IEA electronic annotation

Associated genes (1):
- MPH1 (3'-5' DNA helicase): implicated via orthology, IEA based on FANCM (Hsa)
